# ETV3L (ETS variant transcription factor 3 like)

Organism: Homo sapiens
Source: ChEA3 tissue library, hematopoietic
Content: genes co-expressed with the factor in samples of this tissue

Co-expressed genes (300):
MMP12, CCR7, IDO1, IL4I1, SERPINB7, EBI3, CXCL5, CRLF2, CXCL13, CCL19, CD274, LAMP3, COXFA4L3, CCL22, CFB, MMP7, TRAF1, LAD1, RAMP1, CCL7, BIRC3, INSM1, HLA-W, SYNGR2, CXCL16,
TXN, AF165138.7, ADAMDEC1, UBD, SLC7A11, CXCL1, SLC26A9, TAP1, MSC, CCL2, LORICRIN, CD83, CBR3, GCGR, GBP1, XXBAC-BPG246D15.9, TRAJ44, CTD-2616J11.15, DUXAP5, TPD52L2, GS1-115M3.4, ATP6V0E1P4, TRAV21, TMSB4XP4, CELA1,
CD80, ADAM19, PLA2G7, CYTIP, MT2P1, CD86, IL23A, CCDC92B, LGALS3BP, VMO1, RP11-388K12.3, MT1F, ALDH2, DPH7, ABT1, KRT19P2, RASSF4, LSP1, HLA-H, ZBED2, CCL8, RRN3P2, LILRA3, PTPN1, SMTNL2,
HCK, AC005237.2, CYRIA, HLA-DQB1, HLA-DRB6, STAT1, HAPLN3, ACTBP11, SLAMF7, GCNT4, IL2RA, GJB2, ETV3, LAP3, RASL10B, HLA-DOB, CSF2RA, CTSH, ASCC3, ADORA2A, RPL37P6, HTATIP2, PSME2, TRADD, NUB1,
MT1H, CCL4L2, CD40, RP11-894J14.5, CREG1, RP1-241P17.4, IFI30, TMSB4X, TAFA3, CYP27B1, MT1P3, TNFRSF18, ZBTB32, NT5C1B-RDH14, AC115283.1, SLAMF8, RP11-249C24.12, RP11-717K11.2, NSMCE4A, HLA-DQA2, SAMSN1, FABP5P7, WARS1, GK, AP000619.6,
SQSTM1, NINJ1, AL645728.1, ACP5, DLL4, NCCRP1, HLA-DRB3, CDKN1A, SLC6A12, ANXA6, RFTN1, PPA1, B2M, HLA-G, CYP27A1, ATP5F1EP2, SH3KBP1, MRI1, LCE3A, AK8, RP11-1396O13.22, ABHD12, DHX58, S1PR3, TRGV3,
POTEE, FPR3, MVP, SLC41A2, IL1B, FABP5, TNFAIP8, SLC3A2, RP11-167P23.4, RAB9A, DUSP4, RP1-21O18.3, KLHDC4, NAPSB, CIAO2B, SPPL2A, SLAMF1, FAM156A, CTD-2014N11.1, DRD3, EHF, RP1-90J20.14, TBC1D22A, MMP19, HLA-DRB1,
CTC-369M3.1, RP11-274E7.2, UNC93A, RP1-130H16.18, TRAFD1, SQOR, ASMTL, IRF7, FBXW5, SERPINB9, ZMAT5, CCL13, ACTBP2, KYNU, ALDOA, GPR183, MS4A1, GPR157, RPL18AP3, CYP1B1, GFPT2, DAPP1, PSMB9, TNFRSF13B, CSF2RBP1,
AHRR, RP11-597M17.2, MT1B, TOB1, RP11-1094M14.7, PTGIR, MUCL1, SLC35A3, RP11-666A1.4, OSTF1, IFI35, PRH1, NEFH, MX1, ENTPD1, EPSTI1, HLA-DRB7, PILRA, RP11-313E19.1, CAMK1G, KRT8P34, CCL17, FCER1G, EPC1, RTL10,
TOMM22P6, SOD2, ETV7, RAB8B, RP11-493E3.2, TOR3A, RPL36AP48, DACT3, MGLL, IL7R, RP11-44K6.5, SLC22A1, AC090154.1, IRF1, CH17-12M21.1, ACTG1P12, CXCR3, UQCRFS1P1, IL36G, ACTB, TVP23A, WI2-1896O14.1, MT1DP, TGFA, APOBEC3G,
SP140, PIP4K2B, AC069542.1, CYB561A3, RP11-432M8.11, RP1-142F18.2, SKP1P3, IGFLR1, FOXI3, TMSB10, CCL24, DUTP5, CTD-2022H16.3, SLC1A2, MTCO1P31, FTH1, ZACN, IL21R, MT1A, TNFRSF1B, HLA-U, PGGHG, NPR1, ATP1B3, TSHB,
KCTD14, S100A11, BLVRA, CXCL3, EXOSC3, APOBEC3H, RP11-520P18.1, TBC1D10A, MAP3K14, CYSTM1, CALM1, PSME2P2, EHD4, AC121251.1, MT1M, ABC12-47964100C23.1, GZMK, TBCB, ANXA2, GSN, STK4, RP11-361F15.5, HSD3B1, IL15RA, MYL12B
